# Oxybuprocaine

Organism: Homo sapiens
Source: DSigDB
Evidence: approved drug, PubChem bioassay activity

Targets (2):
- CYP2D6 (cytochrome P450 family 2 subfamily D member 6 (gene/pseudogene)): Potency 6.3096 uM
- CYP1A2 (cytochrome P450 family 1 subfamily A member 2)
